Organism: Homo sapiens
Source: DGIdb

Targets (6):
- ALOX5 (arachidonate 5-lipoxygenase): DTC
- AURKA (aurora kinase A): DTC
- EP300 (EP300 lysine acetyltransferase): inhibitor; GuideToPharmacology
- KAT2A (lysine acetyltransferase 2A): DTC
- KAT2B (lysine acetyltransferase 2B): inhibitor; DTC, GuideToPharmacology
- KAT5 (lysine acetyltransferase 5): DTC

Compound: ANACARDIC ACID
